MP_INCREASED_MAST_CELL_NUMBER
Mus musculus, MSigDB 2026.2.Mm, Mammalian Phenotype Ontology

greater than expected number of the cells that are found in almost all tissues, containing numerous basophilic granules and capable of releasing large amounts of histamine and heparin upon activation

Exact source: MP:0000324

Members (12):
- Adtrp (androgen dependent TFPI regulating protein)
- Agr2 (anterior gradient 2)
- Dsg3 (desmoglein 3)
- Enpp3 (ectonucleotide pyrophosphatase/phosphodiesterase 3)
- Fbn1 (fibrillin 1)
- Kit (Kit proto-oncogene receptor tyrosine kinase)
- Kitl (kit ligand)
- Lyn (Lyn proto-oncogene, Src family tyrosine kinase)
- Rabgef1 (RAB guanine nucleotide exchange factor (GEF) 1)
- Sele (selectin, endothelial cell)
- Sharpin (SHANK-associated RH domain interacting protein)
- Spred1 (sprouty protein with EVH-1 domain 1, related sequence)
